Organism: Mus musculus
Source: MSigDB 2026.2.Mm, GO biological process

Members (9):
- Abcg2 (ATP binding cassette subfamily G member 2 (Junior blood group))
- Fosl2 (fos-like antigen 2)
- Parp1 (poly (ADP-ribose) polymerase family, member 1)
- Pdcd4 (programmed cell death 4)
- Rb1 (RB transcriptional corepressor 1)
- Tgfbr1 (transforming growth factor, beta receptor I)
- Trp53inp1 (transformation related protein 53 inducible nuclear protein 1)
- Tsc2 (TSC complex subunit 2)
- Tsku (tsukushi, small leucine rich proteoglycan)

Gene list: GOBP_MYOFIBROBLAST_DIFFERENTIATION
myofibroblast differentiation
Exact source: GO:0036446
